positive regulation of interleukin-4 production
Sus scrofa, Gene Ontology annotations

Any process that activates or increases the frequency, rate, or extent of interleukin-4 production.

Identifier: GO:0032753
Synonyms: positive regulation of IL-4 production; up regulation of interleukin-4 production; up-regulation of interleukin-4 production; upregulation of interleukin-4 production
Parent terms: is a positive regulation of cytokine production; is a regulation of interleukin-4 production
Regulates: positively regulates interleukin-4 production
Aspect: biological process
Evidence codes: IEA electronic annotation; ISS sequence or structural similarity

Genes annotated directly (4):
- CD40LG (CD40 ligand): involved in, ISS
- ZP3 (zona pellucida glycoprotein 3): involved in, IEA; ISS
- SYK (spleen associated tyrosine kinase): involved in, IEA; ISS
- FCER1G (Fc epsilon receptor Ig): involved in, ISS; IEA

Genes annotated directly: involved in, IEA (6):
CD28, HAVCR2, IL1RAP, IRF4, PRKCQ, RARA
